Organism: Mus musculus
Source: Rat Genome Database disease ontology annotations
Evidence codes: IAGP association of genotype and phenotype; ISO sequence orthology

Genes annotated directly (1):
- Abcb1a (ATP-binding cassette, sub-family B member 1A): IAGP from MouseDO; ISO from CTD; ISO from OMIM; 1 more

Disease: inflammatory bowel disease 13
An inflammatory bowel disease that has material basis in variation in the ABCB1 gene on chromosome 7q21.1.
Identifier: DOID:0110893
Synonyms: ABCB1-RELATED CONDITION; IBD13
Parent terms: is a monogenic disease; is a inflammatory bowel disease
